# DBT

Organism: Homo sapiens
Source: Harmonizome dataset Pathway Commons Protein-Protein Interactions
Set type: interacting protein
Association: protein-protein associations from low-throughput or high-throughput protein-protein interaction data
Measurement: association by data aggregation

dihydrolipoamide branched chain transacylase E2. The branched-chain alpha-keto acid dehydrogenase complex (BCKD) is an inner-mitochondrial enzyme complex involved in the breakdown of the branched-chain amino acids isoleucine, leucine, and valine. The BCKD complex is thought to be composed of a core of 24 transacylase (E2) subunits, and associated decarboxylase (E1), dehydrogenase (E3), and regulatory subunits. This gene encodes the transacylase (E2) subunit. Mutations in this gene result in maple syrup urine disease, type 2. Alternatively spliced transcript variants have been described, but their biological validity has not been determined. [provided by RefSeq, Jul 2008] (NCBI Entrez Gene Database, 1629)

Genes (353):
RPS11, MRPS2, FASTKD1, MRM1, ABCB7, MMAB, EIF4B, RPS12, SNRPD1, HNRNPDL, SLC25A1, MRPS14, SLIRP, YME1L1, MRPS25, SRRM2, MRPL23, CHCHD2, MRPS16, GLUD1, TUBB4B, PRPF31, AGO3, SNRPD2, RPS7,
MBL2, CLPX, RBM10, NOA1, PXN, MRPS28, MRPL32, MYH9, IPO8, DDOST, MCU, MRPS24, SHMT2, MRPL14, VDAC3, MCCC2, MOGS, UBC, FLAD1, NDUFV1, HSPA8, HSPA9, MCAT, RALY, AP2M1,
AGK, ALDH1B1, USP16, ADI1, SLC25A18, SPTAN1, MRPL48, TAB1, MRPL4, STK38, ILF2, RPL12, MTRES1, ARF4, MALSU1, H2BC13, GADD45GIP1, MRPL37, VDAC1, SLC25A10, POLDIP2, EMD, H2AC4, MRPS10, ALDH1L2,
NDUFS1, ALDH2, RPS8, YARS2, NDUFA13, ATAD3B, MRPS18A, NME4, TEFM, SLC25A11, PRORP, TUBB4A, PYCR2, RCN2, OAT, UQCRFS1, ERLIN2, DNAJA1, TNFRSF1B, TNRC6B, PHB1, FASTKD2, GTPBP10, RPS29, MRPS22,
ATP5F1A, RPL23, ATP5F1C, DDX28, SLC25A13, JAK1, MRPL11, IMMT, PABPC1, ECI1, OTUD4, MRPS7, CCT3, MRPL13, PNPT1, VARS2, SSBP1, ECH1, TIMM21, METTL17, PRKN, PRMT5, RPL27A, TUBA1A, PHB2,
APC2, CPT2, MRPL53, MTG1, MRPS35, SLC25A6, TRIM21, TMLHE, MRPL28, SLC25A4, MRPL49, MRPS9, MYCBP, RPL38, MRPL21, RPS18, RPS25, MRPL51, COQ8A, ME2, SNRPE, ETFA, PRDX1, DLD, MRPS30,
RPLP1, MRPL18, AASS, AIFM1, MRPL27, MRPL46, MRPS11, MRPL38, RIBC2, MRPL22, TAF1, HNRNPCL1, TOP1, MRPL58, MRPS5, TRUB2, RPS24, MRRF, NGRN, HNRNPA0, TFAM, COX4I1, PTGES3, CCT5, RPUSD4,
SLC25A3, ACOT9, HADHA, AARS2, SPIN1, ACAD9, TWNK, MRPS34, NDUFAF3, ATP5F1B, PABPC3, MRPL47, MRPS15, HNF4A, MRPL16, HK1, RPS4X, APLF, MOV10, DDX17, MRPL19, PTCD1, TARS2, DNAJA2, MRPL3,
PRDX4, RPS23, CHCHD1, HNRNPL, RPS3A, MRPS6, ATP5ME, HNRNPC, MRPL54, RPS10P5, OXA1L, IFIT2, RPS5, MRPL41, QPCTL, DNAJA3, MRPL55, HSP90AB1, RUVBL2, MTPAP, MRPL50, SLC25A5, UQCRC2, ATP5PD, NONO,
EIF3L, TUBB2A, RARS2, HNRNPU, PTS, MRPS26, RPL27, MRPL24, MRM3, IFIT1, PARS2, EEF1A1, SARS2, DHX30, MRPL2, SUCLA2, POLRMT, DAP3, DDX5, RCC1L, SLC25A12, PABPC4, LETM1, IGF2BP2, PMPCA,
MRPS27, MRPL44, MRPS18B, RBFA, HSPD1, ALDH18A1, MRPS17, ATP5MG, MRPL15, HSP90AA1, NDUFS8, GRPEL1, SRP14, LRPPRC, CLNS1A, SUN2, GALK1, RPL11, MTIF2, HERC2, RPUSD3, NIPSNAP1, MRPS23, THNSL1, ACADVL,
NDUFA9, RPS26, ACTB, MRPL39, FLNA, CHCHD2P9, STOML2, MRPL1, MRPL40, ISCA1, PMPCB, PRDX5, NSUN4, MRPL43, ABCC1, FBL, IFIT3, RPS9, AGO2, IGF2BP1, PCCB, MRPL9, RPL8, AGO4, MRPL12,
NDUFS3, KARS1, HADHB, RPL24, PDK3, PTCD3, TUBB, HSD17B10, ATAD3A, YBX1, UQCRC1, NDUFS2, GLDC, SUPV3L1, MRPL20, HSPA5, WDR77, ATP5PB, TRMT10C, RPL35, DNAJB11, TUFM, PSPC1, HDHD5, HSPA1B,
SYNCRIP, HARS2, HNRNPR, CDIPT, FARS2, C1QBP, MRPL10, RALYL, TNRC6A, SLC25A22, ERAL1, SFXN1, AFG3L2, MMUT, SERPINH1, GRSF1, PUSL1, PUS1, RPL31, MRPL17, MRPS21, PGAM5, MRPS31, EEF1G, SDHA,
TFB1M, SPTBN1, LONP1

Link: http://www.ncbi.nlm.nih.gov/gene/1629
